viable (part 5 of 7)
Drosophila melanogaster, FlyBase phenotype annotations (phenotypic class, or the anatomical structure affected)

A phenotype that is survival to mature adulthood, where mature is defined as after adult stage A3 (FBdv:00006012).

Identifier: FBcv:0000349
Parent terms: is a phenotypic class
Child terms with annotated genes: partially lethal - majority live (159)
Aspect: phenotypic class

Genes whose perturbation gives this phenotype, continued:
- thm: thm<1>
- upSET: upSET<e00365> PMID:23177352
- E(rst)H125: E(rst)H125<H125> PMID:10978286
- dom: dom<f04230>; dom<R12> PMID:16508010
- sbb: sbb<216> PMID:11404331; sbb<J9> PMID:10880478; sbb<EY02778>; 8 more
- CG2736: CG2736<e02896>
- CG11594: CG11594<66>; CG11594<1>
- mi: mi<EY01258> PMID:19723762
- grp: grp<EY11888>; grp<EY09600>; grp<Scim> PMID:11290718; 5 more
- CG8945: CG8945<f08057>
- ERp44: ERp44<f20> PMID:34031268
- cathD: cathD<1> PMID:15837574
- BG01693: BG01693<BG01693> PMID:17028343
- Dop1R1 (Dopamine 1-like receptor 1): Dop1R1<PL00420>; Dop1R1<attP> PMID:22902500
- Cdc14: Cdc14<Δ1> PMID:29945873; Cdc14<EY10303>
- Lis-1: Lis-1<EY11274>
- pain: pain<EP2451> PMID:23247253; pain<GAL4> PMID:23247253; pain<TMΔ> PMID:31427540; 1 more
- GEFmeso (Guanine nucleotide exchange factor in mesoderm): GEFmeso<MI04600-GFSTF.1>
- Syx6: Syx6<EY14508>
- Mayo: Mayo<e03837>
- TyrR: TyrR<PL00092>
- l(3)S007608 (lethal (3) S007608): l(3)S007608<S007608> PMID:9409831
- Two-b: Two-b<1>
- Or49a: Or49a<e02161>
- CG31391: CG31391<f03806>
- CG13053: CG13053<c00487>
- a: a<EM1> PMID:10790336; a<EM50> PMID:10790336; a<EM27> PMID:10790336; 2 more
- CG17544: CG17544<d11041>
- Megf8 (Multiple EGF like domains 8): Megf8<HSC> PMID:35944997
- waw: waw<EY09604>
- Recs1: Recs1<MI08483> PMID:34767445
- Wnt2: Wnt2<4> PMID:9553045; Wnt2<L> PMID:9553045; Wnt2<O> PMID:12015301; 9 more
- ifm(2)RU3: ifm(2)RU3<4> PMID:10471711; ifm(2)RU3<2> PMID:10471711; ifm(2)RU3<9>; 2 more
- Pex13: Pex13<01>; Pex13<KG04339> PMID:19933170
- CG31038: CG31038<EY02844>
- mask: mask<EY08185>; mask<CC00924> PMID:17194782
- vig: vig<EY07816>; vig<EP812> PMID:19584931
- CG14282: CG14282<c01997>
- Ddx56 (DEAD-box helicase 56): Ddx56<f06483>
- CG11700 (uncharacterized protein): CG11700<null> PMID:22135190
- Chc: Chc<4> PMID:24718986
- ver: ver<342> PMID:24733842
- lms: lms<GE11015> PMID:21179520
- CG30389: CG30389<EY05340>
- beat-VI: beat-VI<MI03969> PMID:25824290; beat-VI<MI03969-GFSTF.0> PMID:25824290
- moody: moody<EP1529> PMID:16213219
- Ras64B: Ras64B<17> PMID:32061885; Ras64B<3> PMID:32061885
- RanBP3: RanBP3<EY10605>
- key: key<10> PMID:11017107; key<7> PMID:11017107; key<8> PMID:11017107; 8 more
- Nagk: Nagk<CB03213> PMID:17194782; Nagk<d06481>
- Vps50: Vps50<DG14810> PMID:12242231
- SMC6: SMC6<jnj-X1> PMID:23555814; SMC6<jnj-R1> PMID:23555814
- lncRNA:CR45630: lncRNA:CR45630<KO> PMID:27516619
- Tb: Tb<1>
- okr (okra): okr<17-11> PMID:9315669; okr<WS> PMID:9732269; okr<AK> PMID:9732269; 6 more
- lncRNA:CR45187: lncRNA:CR45187<KO> PMID:27516619
- MsrA: MsrA<EY05753>
- Tbc1d8-9: Tbc1d8-9<Δ1> PMID:36137753
- CG8093: vaha<del> PMID:38782979
- Ddr: Ddr<EU173>
- Zip89B: Zip89B<Δ> PMID:26545796
- Ih (I[[h]] channel): Ih<1> PMID:22574167; Ih<f03355> PMID:22314484; Ih<e01599>; 1 more
- CG6330: CG6330<1>; CG6330<PL00471>; CG6330<EY03273>
- HDAC1: HDAC1<15-1> PMID:8955276; HDAC1<15-1> PMID:10655219
- metro: metro<47> PMID:20427642
- Cat: Cat<e01301>; Cat<MI04522> PMID:25824290; Cat<MI04522-GFSTF.0> PMID:25824290; 1 more
- Acat1: Acat1<f04498>
- stb: stb<1>
- shg: shg<ASSA.GFP> PMID:28219947; shg<PAGFP> PMID:19429710; shg<SDDS.GFP> PMID:28219947; 10 more
- CG5455: CG5455<d09586>; CG5455<EY14439>
- Hmgcr: Hmgcr<EY04833>
- Zasp66 (Z band alternatively spliced PDZ-motif protein 66): Zasp66<ZCL0663>
- CG16762: CG16762<f00614>
- Trmt6: Trmt6<e01579>
- uex: uex<HA> PMID:33242000
- mus319 (mutagen-sensitive 319): mus319<ZIII-5444> PMID:15166149
- Pex11ab: Pex11ab<LA00967>
- ana1: ana1<mecB> PMID:39904373
- CG15635: CG15635<f08079>
- Cad87A: Cad87A<PL00399>
- CG8152: CG8152<f00473>
- SCOT: Scot<f00344>
- rept: rept<ex1> PMID:16816423
- CG10492: CG10492<EY10125>
- lost: lost<EY11645>; lost<ZCL3169>; lost<CA06610> PMID:17194782
- parvin: parvin<EY03677> PMID:22454516
- AGBE: Agbe<EY08709>
- cvw: cvw<1>
- spz5: spz5<e03444> PMID:23892553; spz5<e03444>; spz5<e03444> PMID:19018662; 1 more
- VGlut: VGlut1<MI04979> PMID:25824290
- CG30259: CG30259<e02172>
- Akap200: Akap200<EP2254> PMID:11063696; Akap200<EY01150>
- tRNA:Tyr-GTA-1-3: tRNA:Tyr-GTA-1-3<DtT> PMID:2505255
- Trx2: Trx2<T1> PMID:20600005
- CG7191: CG7191<f03241>
- COX7C: COX7C<e01074>
- Dis3l2: Dis3l2<SK5> PMID:27974621
- shams: shams<Δ34> PMID:27129198; shams<Δ34> PMID:23754965; shams<e03446>; 2 more
- shn: shn<MI01496> PMID:25824290; shn<zf1.2.4.5> PMID:38344065; shn<zf1.2> PMID:38344065; 1 more
- GluClalpha: GluClα<MI02890> PMID:25824290
- qua (quail): qua<EY03072>
- Poc1: Poc1<k245> PMID:19293139; Poc1<c06059>; Poc1<c06059> PMID:19293139
- PH4alphaMP: PH4αMP<f00581>
- CaMKI: CaMKI<EY07197>
- crisp: crisp<1>
- out: out<1> PMID:12242239; out<2> PMID:12242239; out<3> PMID:12242239; 1 more
- Dpck: Dpck<e01273>
- CG14085 (uncharacterized protein): CG14085<MI11086-GFSTF.2> PMID:26102525
- Noa36: Noa36<EY11217>
- cmb: cmb<KO> PMID:25207969
- CG14710: CG14710<f06000>
- Pgi: Pgi<EY09730>
- kug: kug<103C> PMID:19906848; kug<58D> PMID:19906848
- CheB93b: CheB93b<SK3> PMID:29051389; CheB93b<SK6> PMID:29051389
- E(rst)I12: E(rst)I12<I12> PMID:10978286
- Tollo: Tollo<c5> PMID:22022271; Tollo<145> PMID:17078066; Tollo<58> PMID:21158756; 4 more
- Dscam2: Dscam2<unspecified> PMID:17554308
- CR44003: CR44003<c02114>
- CG15478: CG15478<f07358>
- CG45076: CG45076<f01541>
- CG13155: CG13155<f03327>
- CG10674: CG10674<f05385>
- Scamp: Scamp<50B> PMID:25478561; Scamp<63A> PMID:25478561
- BG02348: BG02348<BG02348> PMID:17028343
- hpRNA:CR32205: hpRNA:LINR-1<Δ> PMID:36044841
- capu: capu<EY13172>; capu<3G3-1> PMID:21625003; capu<EY12344>
- Leash (leash): Leash<d02595>
- CG10195: CG10195<f06699>
- Prosalpha6T (Proteasome alpha6 subunit, Testis-specific): Prosα6T<1> PMID:17728345
- CG11737: CG11737<PL00194>
- CG4074: CG4074<f06797>
- Mrtf: Mrtf<f00366>; Mrtf<Δ7> PMID:15239956
- Trf4-2: Trf4-2<NP2505> PMID:18765642; Trf4-2<EY05585>
- Rap1: Rap1<E127> PMID:9332974; Rap1<E8> PMID:9332974; Rap1<E127> PMID:9356481; 2 more
- CG3285: CG3285<f03337>
- escl (escl): escl<d01514> PMID:18276122; escl<d01514>
- klar: klar<marb-BP> PMID:10556085; klar<EY08325>; klar<MI00479-GFSTF.0> PMID:25824290; 7 more
- E(spl)mbeta-HLH: E(spl)mβ-HLH<d06732>; E(spl)mβ-HLH<10-1> PMID:25637572
- Ten-m: Ten-m<N1-R60> PMID:21857973; Ten-m<N1-R11> PMID:21857973; Ten-m<EY03921>; 2 more
- RpS12: RpS12<G97D> PMID:29316439; RpS12<+t8> PMID:31841522
- trx: trx<1> (heat sensitive) PMID:7577678; trx<CB05156> PMID:17194782; trx<EY13717>; 3 more
- mat (materazzi): mat<SK1> PMID:32075729
- CG32112: Abhd18<f07936>
- Clic: Clic<EY01352>
- ZnT63C: ZnT63C<c01408>
- NimB5: NimB5<SK1> PMID:32009293
- GstT4: GstT4<f06400>
- skl: skl<e2> PMID:23519152; skl<e3> PMID:23519152; skl<e1> PMID:23519152; 1 more
- ifm(2)RU664: ifm(2)RU664<RU664>
- pe: pe<1>
- dos: dos<EY03093>
- beat-Vb: beat-Vb<f02649>
- CG2111 (uncharacterized protein): CG2111<f07993>
- CG42820: CG42820<MB08402> PMID:20949011
- Su(var)316: Su(var)316<1> PMID:19057646; Su(var)316<1>
- trol: trol<EP1160> PMID:12203732
- side: side<MI00149> PMID:25824290; side<MI00149-GFSTF.1> PMID:25824290
- CR14117: CR14117<e00256>
- spri: spri<6G1> PMID:16054027; spri<MI06860> PMID:25824290; spri<MI06860-GFSTF.2> PMID:25824290
- Rab7: Rab7<EY10675>; Rab7<EYFP> PMID:25942626
- Pak3 (Pak3): Pak3<CB04117> PMID:17194782
- rtet: rtet<EY07907>; rtet<d11525>
- ifm(2)RS14: ifm(2)RS14<1>
- cnk: cnk<EY06675>; cnk<ΔAIR> PMID:29066538
- Grip75: Grip75<f05483>; Grip75<175> PMID:16476773; Grip75<224> PMID:12431375; 1 more
- esg (escargot): esg<B7-2-22>; esg<k08225>; esg<EU143>; 5 more
- Pdi: Pdi<EY08113>; Pdi<74-1> PMID:12589680
- CG17919: CG17919<c05035>
- CG32081: CG32081<f07587>
- mod(mdg4): mod(mdg4)<ul> PMID:16209949; mod(mdg4)<ul> PMID:9491892; mod(mdg4)<Z3-3298> PMID:17277376; 7 more
- Wr (Wrinkle): Wr<1> (recessive)
- Taf: Taf<1> PMID:11895143
- wrd: wrd<Δ> PMID:19563886; wrd<MI00407-GFSTF.1> PMID:25824290; wrd<KG01108> PMID:18663356; 1 more
- Klf15: Klf15<f06447>; Klf15<f06447> PMID:26301956
- Ror: Ror<4> PMID:30341100
- Ric: Ric<1> PMID:21737674; Ric<2> PMID:21737674
- lncRNA:CR44852: lncRNA:CR44852<KO> PMID:27516619
- CG1578: Dph6<19>
- E(rst)B80: E(rst)B80<B80> PMID:10978286
- CG5535 (uncharacterized protein): CG5535<MI03218-GFSTF.1> PMID:26102525
- CycD: CycD<2> PMID:15514060; CycD<CB02618> PMID:17194782; CycD<1> PMID:15514060
- MED6: MED6<EY05087>
- E(rst)B47: E(rst)B47<B47> PMID:10978286
- Stacl: Stacl<ΔSH3.2> PMID:33168737; Stacl<LA00216>; Stacl<ΔSH3.1> PMID:33168737
- Daao1: Daao1<c05692>
- CG7149: CG7149<EY10883>
- CG32036: CG32036<e00275>
- bop: bop<2L-370-1>; bop<2L-261-5>
- RhoGEF4: RhoGEF4<EY15427>
- Acbp6: Acbp6<Δ1> PMID:37989752
- BG01574: BG01574<BG01574> PMID:17028343
- Fkbp14: Fkbp14<f02452>; Fkbp14<CA07340> PMID:17194782; Fkbp14<D34> PMID:23318643; 2 more
- CG43658: CG43658<f03948>
- e(y)2: e(y)2<1> PMID:11438676
- CG6724: CG6724<EY15313>
- Sap130: Sap130<c03966>
- Fuca: Fuca<d02798>; Fuca<n1>
- gt: gt<E6> PMID:3929015
- Sk2: Sk2<KG05894> PMID:14722126; Sk2<KG05894> PMID:21321100
- CG31460: CG31460<e04191>
- nAChRalpha4: nAChRα4<ΔBA> PMID:33548485
- POSH: POSH<EY10354>
- ox: ox<EY03539>
- pcm: pcm<5> PMID:18547166; pcm<2> PMID:18547166; pcm<3> PMID:18547166; 2 more
- CG43366: CG43366<c01263>
- Kdm4B: Kdm4B<EY10737>
- Kg (Kugel): Kg<V>
- BG01909: BG01909<BG01909> PMID:17028343
- mir-317: mir-317<KO> PMID:25535920
- repo: repo<1> PMID:7695904
- Catsup: Catsup<fs1> PMID:10471719
- Ktch: Ktch<e03142>
- ck: ck<PL00069>; ck<BG00682>
- nmo: nmo<PL00028>
- elA (elbow A): elA<1> PMID:12117809
- Atg13: Atg13<GS11822> PMID:19225150; Atg13<CB05154> PMID:17194782
- ifm(2)RS12: ifm(2)RS12<1>
- CG13458: CG13458<f03792>
- qsm: qsm<F17fs> PMID:33545042
- Vha14-1: Vha14-1<c01762>; Vha14-1<f03593>
- png: png<f02367>
- ppk19: ppk19<MI02888> PMID:36319833
- sfc: sfc<1>
- nAChRalpha2: nAChRα2<Δ(3)4E> PMID:33548485
- lncRNA:Yu: lncRNA:Yu<KO> PMID:27516619
- wat: wat<e00199>
- GstD2: GstD2<f00583>
- snz: snz<KO> PMID:31422916
- CG4502 (uncharacterized protein): CG4502<EY07938>
- mir-971: mir-971<KO> PMID:25535920
- Fkbp59 (FK506-binding protein 59kD): Fkbp59<EY03538>
- AdamTS-B: AdamTS-B<EY02397>
- lncRNA:CR44279: lncRNA:CR44279<KO> PMID:27516619
- Lpin (Lipin): Lpin<ΔNLS> PMID:32989002
- Tk: Tk<Δ1> PMID:24439378
- CG13594: CG13594<d00307>
- CG5888: CG5888<f07042>
- Dap160: Dap160<EP2543> PMID:15260957
- CG11000: dths<d11329>
- scny: scny<d06513> PMID:19217892; scny<f01742> PMID:19217892; scny<EP3076> PMID:19217892; 4 more
- CG4476: CG4476<d11470>; CG4476<Δ1.2> PMID:17443808; CG4476<Δ0.8> PMID:17443808; 1 more
- CG33287: CG33287<f05728>
- Eno: Eno<EY02251>
- bru2: bru2<f00171>
- GluRIIA: GluRIIA<SP16> PMID:10191319; GluRIIA<AD9> PMID:10191319; GluRIIA<Q615R> PMID:37436892; 1 more
- Dci: Dci<c01654>
- l(2)38EFe: l(2)38EFe<18>
- Su(rst)D49: Su(rst)D49<D49> PMID:10978286
- CG12171: CG12171<f04657>
- Pde9: Pde9<EY06288>
- tbc: tbc<f00215>
- dhm: dhm<1>
- Rtnl1: Rtnl1<BG02081> PMID:17028343; Rtnl1<BG02077> PMID:17028343; Rtnl1<CA06523> PMID:17194782; 3 more
- Mpi: Mpi<EY15077>
- CG11406: CG11406<f05598>
- ebo: ebo<EY06510>
- CG7611: CG7611<EY07631>
- Dnah3: Dnah3<f03522>
- brat: brat<Rab12>; brat<LA00378>; brat<MI02407-GFSTF.1> PMID:25824290; 4 more
- sun: sun<EM69> PMID:15834145
- Septin4 (Septin 4): Septin4<CB02196> PMID:17194782
- lncRNA:CR9284: lncRNA:CR9284<KO> PMID:27516619
- mei-218: mei-218<f04441>; mei-218<5> PMID:8878687; mei-218<1940> PMID:23173088; 9 more
- bnl: bnl<HA-1.sfGFP-3.endo> PMID:30808704; bnl<HA-1.sfGFP-3.M1.endo> PMID:30808704; bnl<UAS.GFP> PMID:30328809
- Mod(var)E1451: Mod(var)E1451<E1451> PMID:11901117
- CG7202: CG7202<c02567>
- Gr2a: Gr2a<f01153>
- thoc6: thoc6<e00298>
- CG34168: CG34168<f02253>
- Chd3: Chd3<1> PMID:20439780
- CG13807: CG13807<EY06333>
- snRNA:U7: snRNA:U7<23> PMID:16495235; snRNA:U7<20> PMID:16495235; snRNA:U7<1> PMID:16495235; 3 more
- Mcm7: Mcm7<f03462>
- CG32532: CG32532<f04479>
- Sfp24Bd: Sfp24Bd<GLO> PMID:25820349
- CG6830: CG6830<e03137>
- Dek: Dek<CC00921> PMID:17194782; Dek<CA06616> PMID:17194782; Dek<EY07989>
- acd(2)5L3: acd(2)5L3<5L3> PMID:9405700
- CG11247 (uncharacterized protein): Saft<f00485>; Saft<EY11160>
- sima: sima<MI05111> PMID:25824290; sima<KG07607> PMID:16179946
- CG15296: CG15296<d07420>
- csn: csn<HB156> PMID:11553926
- CG15369: CG15369<e03306>
- GM130: GM130<Δ23> PMID:24835455
- TBC1d7: TBC1d7<KO> PMID:29187524; TBC1d7<EY08283>
- Tudor-SN: Tudor-SN<EY07875>; Tudor-SN<CC00737> PMID:17194782
- chrb: chrb<CB05429> PMID:17194782; chrb<180> PMID:15545626; chrb<EY05885>
- Sh: Sh<mns> PMID:15858564; Sh<MI07022> PMID:25824290; Sh<14> PMID:10945895; 5 more
- AspRS-m: AspRS-m<EY12630>
- CG30345: CG30345<d04911>
- lovit: lovit<1> PMID:31042461
- spin: spin<EY08566>; spin<EY10097>
- CG11714: CG11714<d02798>
- Mob2: Mob2<MI00486> PMID:25824290; Mob2<MI00486-GFSTF.2> PMID:25824290; Mob2<CB04396> PMID:17194782
- 4E-T (eIF4E-Transporter): 4E-T<e02096>
- CG34355: CG34355<c03287>
- Dlic: Dlic<f07409>
- Cyp6g1: Cyp6g1<DDT-R> PMID:16085476
- Polr3G: Polr3G<c02392>
- bul: bul<29f> PMID:7498742; bul<1> PMID:7498742; bul<D> PMID:7498742
- Pgls: Pgls<e04318>
- lncRNA:TS11: lncRNA:TS11<KO> PMID:27516619
- CG9143: CG9143<EY15000>
- Gga (Golgi-localized, gamma-adaptin ear containing, ARF binding protein): Gga<Δ> PMID:23028818
- Or43b: Or43b<3> PMID:14586020; Or43b<1> PMID:14586020; Or43b<4> PMID:14586020; 2 more
- Fcp3C: Fcp3C<e04212>
- mel: mel<1>
- aqz: aqz<KG08159> (recessive) PMID:29942698; aqz<EY11495>
- Tsp42Eq (Tetraspanin 42Eq): Tsp42Eq<e03064>
- eIF5B (eukaryotic translation initiation factor 5B): eIF5B<EY01401>
- Arc42: Arc42<f03032>
- CG42322: CG42322<EY05207>
- Ilp2: Ilp2<1> PMID:20195512
- Lsd-2: Lsd2<1> PMID:14550535; Lsd2<CA07051> PMID:17194782; Lsd2<KG00149> PMID:16051169
- Poxn: Poxn<ΔM22-B5> PMID:12421707
- CG30116: CG30116<EY03531>
- tsg: tsg<twi.PM> PMID:9232597
- CG4456: CG4456<EY09909>
- RhoGAPp190 (Rho GTPase activating protein p190): RhoGAPp190<EY08765>
- CG13893: CG13893<PL00251>
- Tl: Tl<Mhc.PR> PMID:10366624
- sqh: sqh<SuperNova-Red> PMID:31353316
- RapGAP1: RapGAP1<e04634>
- Spn77Bc: Spn77Bc<SK4> PMID:29051389; Spn77Bc<SK1> PMID:29051389; Spn77Bc<e01796>
- CycE: CycE<JP> PMID:9691043; CycE<2> PMID:9691043; CycE<05206>; 3 more
- Dus1: Dus1<EY08952>; Dus1<EY08372>
- NimA: NimA<49j>; NimA<j-676>
- Grasp65: Grasp65<unspecified> PMID:24835455; Grasp65<del> PMID:29017032
- Rsbp15: Rsbp15<ΔPKA> PMID:31281031; Rsbp15<GFP> PMID:31281031; Rsbp15<ΔIQ> PMID:31281031
- Mod(rst)K58: Mod(rst)K58<K58> PMID:10978286
- CG32137 (uncharacterized protein): BicDR<PL00607>
- CG6567: CG6567<d09306>
- Surf6: Surf6<PL00324>
- mio: mio<ko2> PMID:36577058
- CG31454: CG31454<f01723>
- 70: 70<70> PMID:11777172
- CG9536: CG9536<e02233>
- Adar: Adar<SD42> PMID:17105647
- CG10657: CG10657<c00236>
- sisA (sisterless A): sisA<1> (male) PMID:10790394
- MRP: MRP<EY11919>
- Mod(var)1294 (Mod(var)1294): Mod(var)1294<1294> PMID:11901117
- chas: chas<1> PMID:21276726; chas<EY11178>
- dpp: dpp<s-hc1> PMID:15986479; dpp<s-hc1> PMID:22824425; dpp<99> PMID:7705627; 7 more
- put: put<97> PMID:9504926; put<24> PMID:9504926
- Hsp83 (Heat shock protein 83): Hsp83<08445> PMID:20062045; Hsp83<EY02456>
- CG9312: CG9312<f04951>
- spas (spastin): spas<EY11760>
- Sk1: Sk1<1> PMID:21321100; Sk1<2> PMID:21321100
- Sugb: Sugb<PL00379>; Sugb<EY11147>
- fsd: fsd<KG02393> PMID:21170036
- aPKC: aPKC<psu265> PMID:15166158; aPKC<psu141> PMID:15166158; aPKC<Exc55> PMID:15157419; 5 more
- Pvf1: Pvf1<EP1624> PMID:11595182; Pvf1<EP1624> PMID:12810594
- Ankle2: Ankle2<e03639>
- Fum2: Fum2<9> PMID:16672981
- E(rst)D17: E(rst)D17<D17> PMID:10978286
- Dhc62B: Dhc62B<e01854>
- Fak: Fak<CG1> PMID:15525665; Fak<K24>
- Balat (Beta-alanine transporter): Balat<e02978>
- CG9393: CG9393<EY06037>
- lilli (lilliputian): lilli<EY13253>; lilli<EY11976>; lilli<EY12936>; 1 more
- mei-W68: mei-W68<EP1144>; mei-W68<k05603>
- CG43349: CG43349<19>
- wg: wg<P> PMID:16453776; wg<spd-fg> PMID:9187086; wg<3>; 17 more
- Polr2B: Polr2B<S1> PMID:2352953; Polr2B<S2> PMID:2352953
- CG1441 (uncharacterized protein): CG1441<f04134>
- Rgk1: Rgk1<f04245>
- Su(rst)C195: Su(rst)C195<C195> PMID:10978286
- CG34408: CG34408<f03664>
- pvt: pvt<1>
- stan: stan<f00907>; stan<F11> PMID:35542970; stan<3> PMID:10556066
- Egfrap (EGFR adaptor protein): Egfrap<LS> PMID:34411095; Egfrap<ΔSH2> PMID:34411095; Egfrap<L> PMID:34411095
- Gr97a: Gr97a<f06215>
- Ulp1: Ulp1<f05808>
- CG11044: CG11044<f01462>
- E(rst)D19: E(rst)D19<D19> PMID:10978286
- rictor: rictor<77A> PMID:26054799; rictor<Δ2> PMID:17369395; rictor<Δ24> PMID:17462592; 4 more
- Vago: Vago<ΔM10> PMID:18953338
- ifm(2)RU5: ifm(2)RU5<1> PMID:10471711
- FoxK: FoxK<CB03632> PMID:17194782
- HtrA2: HtrA2<Δ1> PMID:23523076; HtrA2<IFD> PMID:23523076; HtrA2<V110E> PMID:23523076
- CG43693: coch<MI01960-GFSTF.0> PMID:39965028
- CG32276: CG32276<EY05425>
- Saf6: Saf6<EY05869> PMID:20008933; Saf6<EY05869>
- vap: vap<3> PMID:30735514; vap<KS67> PMID:30735514; vap<2> PMID:30735514; 1 more
- mir-957: mir-957<KO> PMID:25535920
- Tmtc2: Tmtc2<f02775>
- CG15406: CG15406<f05661>
- Got2: Got2<unspecified> PMID:3106567; Got2<n4> PMID:6799288
- obl: obl<1> (male)
- Ns4 (Nucleostemin 4): Ns4<c06563>
- ckd: ckd<c00801>; ckd<EP3560> PMID:23852386
- ppk8: ppk8<KG10039>
- CG15107: CG15107<f05153>
- Snr1: Snr1<P1rev> PMID:7579694
- RhoGAP68F: RhoGAP68F<CRISPR> PMID:33646271
- hig: hig<f06695>
- Clbn: Clbn<1Q> PMID:22964637
- Or42b: Or42b<EY14886>
- CG3376: Asm<d09724>
- Cyt-c-d: Cyt-c-d<EP2305> PMID:12737804; Cyt-c-d<bln1> PMID:12737804; Cyt-c-d<EP2049> PMID:12737804
- crt (crumpled tips): crt<1>
- CG31871: CG31871<f02763>
- E(rst)B54: E(rst)B54<B54> PMID:10978286
- E(rst)E146: E(rst)E146<E146> PMID:10978286
- dachs: dachs<1> PMID:16735478; dachs<c00148>
- fan: fan<c04756>
- 2R-F: 2R-F<2R-22> PMID:9136017; 2R-F<2R-22>
- Dp: Dp<EY09085>; Dp<CA06594> PMID:17194782
- mh: mh<2> PMID:25242033
- atl: atl<EY16768>; atl<EY07916>; atl<1> PMID:17030474
- Tm1: Tm1<Wee-P27> PMID:14668392
- cac: cac<S> PMID:9649530; cac<exon7Δ> PMID:30397173; cac<EE171> PMID:9649530; 3 more
- CG11658: CG11658<EY10315>
- Slc25A46a: Slc25A46a<e00903>
- ATPCL (ATP citrate lyase): Acly<k09217>
- mRpL3: mRpL3<f06448>
- Ubc10: Ubc10<EY08843>
- Mks1: Mks1<Δ1> PMID:27577095
- Grip163: Grip163<Δ11> PMID:39448788
- r-l: r-l<e01755>
- Rab2: Rab2<EYFP> PMID:25942626
- mus318 (mutagen-sensitive 318): mus318<ZIII-4681> PMID:15166149
- Mic26-27: Mic26-27<EY11938>
- Apc2: Apc2<f90> PMID:12297097; Apc2<N175K> PMID:11862214; Apc2<d40> PMID:12297097; 3 more
- tei: tei<f00157>; tei<EY06334>; tei<MI02461> PMID:25824290
- Or42a: Or42a<f04305>
- Hao: Hao<EY09695>
- milt: milt<EY01559> PMID:16887820; milt<d03910>
- ci: ci<n> PMID:10976042
- Rbp6: Rbp6<1> PMID:23209605; Rbp6<2> PMID:23209605; Rbp6<3> PMID:23209605; 1 more
- Taldo: tal<S011041>
- MMS-4: MMS-4<MMS-4> PMID:11267835
- Rab32: Rab32<ltd-1> PMID:33666175; Rab32<EYFP> PMID:25942626; Rab32<EY07166>
- CG10939: CG10939<BG01295> PMID:17028343
- CG13255: CG13255<c04618>
- Cdc42: Cdc42<V12.UAS> (heat sensitive) PMID:11124895; Cdc42<2> PMID:9136014
- CG15784: CG15784<d07076>
- Act79B: Act79B<f00364>
- CG3662: CG3662<e04640>
- WRNexo: WRNexo<e04496>; WRNexo<Δ> PMID:24709634
- Actn: Actn<Δ233> PMID:15454267; Actn<WG1118> PMID:15454267; Actn<CC01961> PMID:17194782; 3 more
- mus320: mus320<ZIII-6025> PMID:15166149
- CG8785: CG8785<LA00881>
- Pcif1: Pcif1<EY11352>
- Lrrk: Lrrk<HA> PMID:25298537; Lrrk<e03680> PMID:22171073; Lrrk<unspecified> PMID:18701920
- mir-124: mir-124<RMCE-resc> PMID:22378639
- CadN2: CadN2<Δ7> PMID:15735641
- opm: opm<9.3> PMID:22094269; opm<e03849>
- pal (paternal loss inducer): pal<RT4> PMID:29051389
- Bbd: Bbd<Δ> PMID:31998316
- stx: stx<EY11520>; stx<EY09779>; stx<EY11224>; 1 more
- ney: ney<1>
- RIC-3: RIC-3<GT> PMID:38002990
- Rab14 (Rab14): Rab14<CRISPR> PMID:33666175; Rab14<EYFP> PMID:25942626; Rab14<EY04032>
- lncRNA:CR45557: lncRNA:CR45557<KO> PMID:27516619
- Brms1: Brms1<BG01329> PMID:23707898
- CG30100: CG30100<e01875>
- Splotched (Splotched): Splotched<1> (male)
- Hr83: Hr83<EY10050>
- Piezo: Piezo<KO> PMID:22343891; Piezo<MI04189-GFSTF.0> PMID:25824290; Piezo<MI04189> PMID:25824290
- CG8138: Cfap299<f00992>
- rgn: rgn<CB04785> PMID:17194782; rgn<4> PMID:18485344; rgn<11> PMID:18485344
- RpS9: RpS9<f03376>
- CG7091: CG7091<f05023>
- Gs2: Gs2<MI14499-TG4.1> PMID:38416643
- Mnn1 (Menin 1): Mnn1<e200> PMID:15333582; Mnn1<e173> PMID:16260610; Mnn1<Δ79> PMID:16930585; 2 more
- faf: faf<BX4> PMID:9431804; faf<EP381> PMID:22745309
- stops: stops<MI01568-GFSTF.2m> PMID:26102525; stops<MI01568-GFSTF.2p-X> PMID:26102525
- CG6574: CG6574<e00293>
- Fbl6: Fbl6<EY07953>
- Csas: Csas<MB04236> PMID:23884937
- woc: woc<D1> PMID:22384357; woc<D2> PMID:22384357
- Naa30A: Naa30A<EY10202>
- Mi-2: Mi-2<EY13252>
- pod-foot: pod-foot<1>
- E(rst)C463: E(rst)C463<C463> PMID:10978286
- Lnk: Lnk<R32F3> PMID:15461801; Lnk<d07478>
- RYa-R: RYa-R<c01146>
- un: un<P>; un<K>
- Pde1c: Pde1c<MI09447-GFSTF.2> PMID:26102525; Pde1c<c04487> PMID:20551439; Pde1c<c04487>; 1 more
- Unr: Unr<c01923>
- CG5274 (uncharacterized protein): CG5274<EY05679>
- CG4945: CG4945<f02115>
- CNBP: CNBP<EY09816>
- mus321: mus321<ZIII-0708> PMID:15166149
- CG10486: CG10486<f03784>
- CG45263: CG45263<f05427>; CG45263<e01053>
- lncRNA:CR45006: lncRNA:CR45006<KO> PMID:27516619
- CG14036: CG14036<KI.mScarlet> PMID:40493187
- Pxn: Pxn<MI01492-GFSTF.2> PMID:25824290; Pxn<f07229>
- GstS1: GstS1<CB05261> PMID:17194782; GstS1<M26> PMID:15911761; GstS1<EY07338>
- snRNA:U1:82Eb: snRNA:U1:82Eb<Δ> PMID:37917726
- Cyp6t1 (Cytochrome P450 6t1): Cyp6t1<d10312>
- CG13148 (uncharacterized protein): CG13148<EY08056>
- Dis3: Dis3<StrepII-3XFLAG>; Dis3<StrepII-3XFLAG> PMID:40991927
- CG12065: CG12065<EY06278>
- JhI-21: JhI-21<13>
- imd: imd<f02746>; imd<EY08573>
- CG7772: CG7772<f07379>
- lncRNA:TS22: lncRNA:TS22<KO> PMID:27516619
- spn-D: spn-D<2> PMID:9732269; spn-D<CX> PMID:9732269; spn-D<f01933>; 1 more
- pns: pns<124> PMID:14597574
- lncRNA:CR43835: lncRNA:CR43835<KO> PMID:27516619
- Oamb (Octopamine receptor in mushroom bodies): Oamb<218> PMID:14623240; Oamb<96> PMID:14623240; Oamb<P5391> PMID:14623240; 15 more
- Cdep: Cdep<MI12769> PMID:28561736; Cdep<MI12769-FF.PT-EGFP> PMID:28561736; Cdep<Δ>
- MICAL-like (MICAL-like): MICAL-like<f05713>
- CG7536: CG7536<f03720>
- 2L883: 2L883<2L883> PMID:17603108
- Su(var)3-7: Su(var)3-7<7.1A> PMID:12136016; Su(var)3-7<9> PMID:12136016; Su(var)3-7<14> PMID:12136016
- CG11413: CG11413<c01733>
- Kap-alpha3 (karyopherin alpha3): Kap-α3<S033513> PMID:14704178
- dare: dare<3> PMID:10498693; dare<1> PMID:10498693
- CG8132: CG8132<PL00508>
- mRpS2: mRpS2<EY10086>
- Odj: Odj<f00521>
- CG13531: Spg11<e01893>; Spg11<CRISPR> PMID:40550407
- CG18135: CG18135<EY04961>; CG18135<EY07333>
- Mod(rst)D264: Mod(rst)D264<D264> PMID:10978286
- Mod(rst)E188: Mod(rst)E188<E188> PMID:10978286
- Rh4: Rh4<e04456>; Rh4<W25> PMID:15545659
- wdn: wdn<EY09072>
- dx: dx<1> PMID:21904119; dx<152> PMID:16395579; dx<24> PMID:10569241; 1 more
- BubR1: BubR1<KEN.mRFP1> PMID:19951912; BubR1<D1326N> PMID:17702574; BubR1<A1204K.GFP(S65T)> PMID:19951912
- CG4465 (uncharacterized protein): CG4465<c02189>
- Fadd: Fadd<f06954>; Fadd<EY10870>; Fadd<EY14017>
- tun (tungus): tun<M22> PMID:12421707; tun<CC00482> PMID:17194782
- CG8097: CG8097<EY07965>
- Eaat2: Eaat2<n1> PMID:30416062; Eaat2<e03003> PMID:21484805
- Cubn: Cubn<B2> PMID:34738617
- Cth: Cth<EP2021> PMID:15728258; Cth<EP2021> PMID:15897260
- lt: lt<56c>; lt<1> PMID:9644832; lt<1> PMID:7672575
- lncRNA:CR44776: lncRNA:CR44776<KO> PMID:27516619
- cGlr1: cGlr1<KO> PMID:34261128
- Sdhaf3: Sdhaf3<null> PMID:24954417
- eg: eg<Mz360> PMID:9216994; eg<P179> PMID:8625804; eg<P289> PMID:9216994
- Mod(var)1453: Mod(var)1453<1453> PMID:11901117
- Pde6: Pde6<PL00055>
- gammaTub37C: γTub37C<139> PMID:12431375
- dor: dor<1> PMID:9644832
- rst: rst<MI04842> PMID:25824290; rst<6> PMID:33999996; rst<MI04842-GFSTF.1> PMID:25824290
- tyb2: tyb2<1>
- tj: tj<z1949> (recessive) PMID:14578908; tj<z3434> (recessive) PMID:14578908; tj<z4735> (recessive) PMID:14578908
- PKD: PKD<cl4> PMID:31142547; PKD<26> PMID:31142547
- Mod(var)1116: Mod(var)1116<1116> PMID:11901117
- Erasp: Erasp<f06357>; Erasp<CRISPR> PMID:37464094
- Sik2: Sik2<Δ41> PMID:32542037
- Irbp: Irbp<EX8> PMID:28040742
- CG12206 (uncharacterized protein): CG12206<f07347>
- E(rst)D184: E(rst)D184<D184> PMID:10978286
- tup: tup<d03613> PMID:16259974; tup<E20> PMID:16259974
- drd: drd<MI15121-TG4.1> PMID:29371099; drd<lwf> PMID:29371099
- tRNA:Pro-CGG-2-2 (transfer RNA:Proline-CGG 2-2): tRNA:Pro-CGG-2-2<EY06328>
- mit: mit<1> PMID:4206459
- ry: ry<506>
- Cka: Cka<EY10818>
- ato: ato<ato> PMID:26824657; ato<ST-KI> PMID:26824657
- robl: robl<f03905>
- E(rst)D61: E(rst)D61<D61> PMID:10978286; E(rst)D61<H111> PMID:10978286
- Ir67c: Ir67c<f03494>
- Su(rst)E252: Su(rst)E252<E252> PMID:10978286
- lncRNA:CR43807: lncRNA:CR43807<KO> PMID:27516619
- Mov10: Mov10<f07741>; Mov10<18> PMID:33693718; Mov10<KO.tdTomato> PMID:33693718
- sigmar: sigmar<EY06821>
- zen: zen<1> PMID:9502722
- CG17985 (uncharacterized protein): ima<Δ> PMID:37116706
- CG18675: CG18675<f03146>; CG18675<EY10307>
- CG33462: CG33462<SK7> PMID:29051389
- l(1)G0320: l(1)G0320<CA06684> PMID:17194782
- Ref2: Ref2<SK5> PMID:29051389; Ref2<SK6> PMID:29051389
- cmpy: cmpy<Δ8> PMID:21750037
- Aldh: Aldh<17> PMID:16566845; Aldh<24> PMID:16566845; Aldh<4> PMID:16566845; 1 more
- TwdlL: TwdlL<93>
- mthl3: mthl3<EY08706>
- Iml1: Iml1<e00227>
- Cdc23: Cdc23<c06630>
- dco: dco<EY02910>
- qkr58E-3: qkr58E-3<minus> PMID:12563030
- Argl: Argl<c05706>
- twin: twin<CA06641> PMID:17194782; twin<GS8115> PMID:17050620; twin<GS12209> PMID:17050620; 1 more
- CG1677: ZC3H18<EY07303>; ZC3H18<e03912>; ZC3H18<EY09334>; 2 more
- CG32640: CG32640<KG01639>
- CG10340: CG10340<EY05785>
- Su(var)3-2: Su(var)3-2<unspecified> PMID:2505058; Su(var)3-2<2>; Su(var)3-2<1>; 1 more
- CG32264 (uncharacterized protein): CG32264<EY12816>; CG32264<e02835>
- robo3: robo3<robo3> PMID:20144763; robo3<3> PMID:21490297; robo3<MI06181> PMID:25824290
- mei-41: mei-41<D3> PMID:12807779; mei-41<D3> PMID:10209095; mei-41<D11> PMID:12807779; 31 more
- Src42A: Src42A<r43> PMID:10634792; Src42A<EY08937>
- GSd427: GSd427<GSd427> PMID:20540751
- cav (caravaggio): cav<myc> PMID:20057353; cav<GS12209> PMID:17050620
- lncRNA:CR30055: lncRNA:CR30055<CB02739> PMID:17194782
- hid: hid<unspecified>; hid<1>
- Su(var)305: Su(var)305<305> PMID:19057646
- js: js<mCherry> PMID:35595239
- ef: ef<1> (male)
- E(rst)I2: E(rst)I2<I2> PMID:10978286
- hay: hay<TTD.Hsp83> PMID:12221129; hay<nc2> PMID:10224261; hay<nc2rv8> PMID:10224261; 3 more
- Jarid2: Jarid2<EY02717> PMID:17970746; Jarid2<EY02717>
- Su(rst)C40: Su(rst)C40<C40> PMID:10978286
- Lsm10: Lsm10<f06616>
- lncRNA:CR44886 (long non-coding RNA:CR44886): lncRNA:CR44886<MI03415-GFSTF.2-X> PMID:25824290
- JMJD4: JMJD4<KO> PMID:28701701
- CG43078 (uncharacterized protein): CG43078<EY11744>
- lncRNA:TS7: lncRNA:TS7<KO> PMID:27516619
- eIF3m: eIF3m<L> PMID:23913920
- CG3631: CG3631<f00630>
- mir-bft: mir-bft<EY04690>
- SdhA: SdhA<2>; SdhA<2> PMID:6947038
- Zdhhc8 (Zinc finger DHHC-type containing 8): Zdhhc8<d00976>
- CG6833: CG6833<c03857>
- slif: slif<EY03570>
- Pez: Pez<2> PMID:22305752; Pez<1> PMID:22305752
- otri: otri<1>
- oc: oc<10> PMID:1979296
- mwg: mwg<1>
- GABPI: GABPI<c06930>
- tu(2)48: tu(2)48<49h>
- jp: jp<d04563>
- XRCC1: XRCC1<f03685>
- Pkn: Pkn<CC01654> PMID:17194782; Pkn<E.P> PMID:10323867; Pkn<rG232> PMID:8807296; 1 more
- Hrb98DE: Hrb98DE<CC01563> PMID:17194782; Hrb98DE<MI10594> PMID:31292260; Hrb98DE<ZCL0588>
- pyd3: pyd3<Lb10> PMID:16361227; pyd3<Lb5> PMID:16361227; pyd3<d00812>; 1 more
- BtbVII: BtbVII<EY07802>
- ORMDL: ORMDL<e03591>
- hoernchen: hoernchen<X-144-28>; hoernchen<X-144-28> PMID:15166158
- rn: rn<EF.FLAG> PMID:26497147; rn<KI.EGFP> PMID:26497147; rn<EF.EGFP> PMID:26497147; 7 more
- wech: wech<EU2335>
- CG15465: CG15465<MI05253-GFSTF.0-X> PMID:25824290
- Mod(rst)D252: Mod(rst)D252<D252> PMID:10978286
- CG32425: CG32425<EY01916>; CG32425<f01627>; CG32425<KG09604>
- Mapmodulin (mapmodulin): Mapmodulin<CC01398> PMID:17194782
- CG11892: CG11892<c00398>
- alpha-Man-IIa: α-Man-IIa<d06422> PMID:24785692; α-Man-IIa<PdL19B3> PMID:11454765; α-Man-IIa<G4901> PMID:24785692
- sl (small wing): sl<1> PMID:9811587; sl<2> PMID:9811587; sl<EY01683>; 1 more
- KaiR1D: KaiR1D<f03502>
- Hel25E: Hel25E<e02545>
- Qtzl: Qtzl<GS8052> PMID:20534482
- Tu: Tu<1>
- M6: M6<CA06602> PMID:17194782; M6<EY07032> PMID:25224183; M6<EY07032>
- kdn: Cs1<PG129-R1> PMID:16648587; Cs1<KG04873-R1> PMID:16648587
- LpR1: LpR1<c04916>; LpR1<Df> PMID:21347279
- FBXO11: FBXO11<EY09314>
- CG11842: CG11842<e02284>
- clu: clu<CA06604> PMID:19638420; clu<CA06604> PMID:17194782; clu<G00271>; 1 more
- E(rst)C384 (E(rst)C384): E(rst)C384<C384> PMID:10978286
- hry::brk: hry::brk<RDmutC.hb> (female) PMID:11598015; hry::brk<RDmutG.hb> (female) PMID:11598015
- CG14618: Trmt10A<f06141>
- E(rst)H74: E(rst)H74<H74> PMID:10978286
- CG7370: CG7370<KG09229>
- CG15196: CG15196<d06689>
- CG4927: CG4927<e03031>
- CG10936: CG10936<e04671>; CG10936<EY12999>; CG10936<EY09850>
- or: or<1>
- Pearl: Pearl<1>
- su(eas)13: su(eas)13<13> PMID:15937125
- CG31784: CG31784<f03289>
- lncRNA:CR42862: lncRNA:CR42862<CB03898> PMID:17194782
- ifm(2)RS13: ifm(2)RS13<1>
- apx: apx<1> (male)
- fl(1)35: fl(1)35<35> (female, reduced); fl(1)35<46> (female); fl(1)35<35> (male); 1 more
- CG30377: CG30377<d00826>
- ERR: ERR<G4389> PMID:33981260
- Myd88: Myd88<kra-56>; Myd88<kra-56> PMID:15166158
- ms(3)Z2203: ms(3)Z2203<Z2203> PMID:18405358
- grnd: grnd<MI05292> PMID:25874673
- pAbp: pAbp<EP310> PMID:20604743
- Su(Mir)1E3-2: Su(Mir)1E3-2<1E3-2> PMID:21625003
- Nplp3: Nplp3<e01799>
- Rab8: Rab8<EYFP> PMID:25942626
- Chchd3: Chchd3<i3-193> PMID:10556065
- E(rst)H94: E(rst)H94<H94> PMID:10978286
- Sod2: Sod2<KG06854> PMID:14704205
- Mco3: Mco3<C359> PMID:21346125
- Ac78C: Ac78C<MI01144-GFSTF.0> PMID:25824290; Ac78C<MI01144> PMID:25824290
- ms(3)Z1190: ms(3)Z1190<Z1190> PMID:18405358
- Sema2b: Sema2b<f02042> PMID:22153371; Sema2b<f02042>
- bel: bel<ΔC.Tag:FLAG> PMID:30979781; bel<L51A.Tag:FLAG> PMID:30979781; bel<EY08943>; 8 more
- mus219: mus219<ZII-5970> PMID:15166149
- CG32369: CG32369<EY10338>
- CG3719: CG3719<EY14694>
- DIP-theta: DIP-θ<MI03191> PMID:25824290
- CG33489: CG33489<PL00545>
- gl(3R)66-35: gl(3R)66-35<3R-66-35>; gl(3R)66-35<3R-66-35> PMID:15166158
